fascia adherens
Bos taurus, Gene Ontology annotations

A cell-cell junction that contains the transmembrane protein N-cadherin, which interacts with identical molecules from neighbouring cells to form a tight mechanical intercellular link; forms a large portion of the intercalated disc, the structure at which myofibrils terminate in cardiomyocytes.

Identifier: GO:0005916
Parent terms: is a cell-cell junction; part of intercalated disc
Aspect: cellular component
Evidence codes: IBA biological aspect of ancestor; IEA electronic annotation; ISS sequence or structural similarity

Genes annotated directly (4):
- CTNNA3 (catenin alpha 3): is active in, IBA | located in, IEA
- DES (desmin): located in, IEA
- GJA1 (gap junction protein alpha 1): located in, ISS; IEA
- NRAP (nebulin related anchoring protein): located in, IEA
